Organism: Homo sapiens
Source: DisGeNET, all sources
Class: Disease or Syndrome

Score below 0.1, mostly text-mined (21):
KCNMB1 ACE KCNMA1 AGT DBP SARDH EPO ESR2 IFNG KDR LTA REN SDHB SHBG SORD VEGFA SELENBP1 B3GNT2 SDS CCHCR1 QTGAL

Disease: Diastolic hypertension
UMLS: C0235222
